Set: NCIH510
Species: Homo sapiens
Database: Harmonizome dataset CCLE Cell Line Gene CNV Profiles
Description: Small cell lung cancer cell line. (BRENDA Tissue and Enzyme Source Ontology, BTO_0003023)
Set type: cell line
Association: gene-cell line associations by copy number variation of gene across cell lines
Measurement: copy number variation by microarray

High copy number (1299):
ARTN, NBL1, TMC5, MIR933, PLA2G2E, MEAF6, HMGB4, DPH2, PLEKHF2, CHRNA1, C8orf88, MICOS10-NBL1, CCDC24, SCRN3, CHN1, B4GALT2, PIP4P2, RNF220, ATP6V0B, NCKAP1, CAPZB, GRIK3, CIRSR, ITPRIPL2, ATP5MC3,
SP9, SP3, TMC7, COQ7, GDE1, PER3, ATF2, TNFRSF9, VAMP3, DNALI1, MICOS10, GJB3, GJB5, GJB4, CLEC19A, CSMD2-AS1, DMAP1, GPR155, SLC6A9, HTR6, IPO13, GJA4, C1orf210, KLF17, PARK7,
ERI3, OLA1, TMCO4, SNIP1, ERRFI1, UTS2, WIPF1, RNF186, SYT17, LINC01305, ZMYM1, OTUD3, SLC45A1, LINC02906, LINC01298, LINC00534, TMEM64, CFAP57, TMEM125, LRP12, RIMS2, MAP7D1, TRAPPC3, EVA1B, STK40,
MNMIP1, THRAP3, LSM10, OTUD6B, FAM43B, HP1BP3, CAMK2N1, MUL1, SH2D5, KIF17, LINC01141, PINK1, DDOST, EIF4G3, RSPO1, GNL2, MTF1, YRDC, C1orf122, MANEAL, NPHP4, VWA5B1, SLC16A14, B3GNT7, SP140,
ARMC9, MIR4777, MIR3180-4, CNDP1, ZNF407-AS1, CNDP2, ZNF407, CA6, ENO1, ENO1-AS1, SLC2A7, SLC2A5, MIR34A, GPR157, DPYS, XKR8, DISP3, MAD2L2, FBXO2, FBXO6, DRAXIN, MIR3167, KIRREL3-AS3, PLA2G2D, KIAA0319L,
AGO4, PSMB2, TFAP2E, NCDN, PLA2G2C, PLA2G2F, UBXN10, CLSPN, PLA2G5, C1orf216, PLA2G2A, LITATS1, MIR4255, MIR3150B, MIR3150A, C1orf94, DLGAP3, CIBAR1, PDP1, SMIM12, ZC3H12A, TMEM35B, TMEM67, MIR1203, LOC653160,
RBM12B-AS1, RBM12B, SDC2, CIBAR1-DT, MIR378D2, MIR5581, SLC2A1-DT, SFPQ, ZMYM6, ZMYM4, SLC2A1, CFAP418, EBNA1BP2, CFAP144, XYLT1, TEKT2, COL8A2, ADPRS, CSF3R, MRPS15, OSCP1, AGO3, AGO1, DCSTAMP, SF3A3,
ZFPM2, CDC20, MED8, ELOVL1, HYI, SZT2, KDM4A-AS1, PTPRF, KDM4A, ST3GAL3, ENY2, NUDCD1, EPHA10, AIRIM, CDCA8, INPP5B, MIR5703, AGFG1, SPSB1, H6PD, MIR1471, COPS7B, NPPC, PDE6D, PTMA,
LINC00471, PSMD1, HTR2B, NUCLEOLIN, NMUR1, SNORD82, SNORA75, SNORD20, C2orf72, LOC151475, SP110, CAB39, TRIP12, SP100, LOC151484, GPR55, SPATA3, SPATA3-AS1, ITM2C, CSMD2, PEX14, CTNNBIP1, LZIC, NMNAT1, UBIAD1,
CORT, CENPS-CORT, CENPS, DFFA, ANGPTL7, MTOR-AS1, NECAB1, MPL, TIE1, MIR484, MARF1, CEP20, EYA3, USP40, CASZ1, CIROZ, TARDBP, MASP2, EXOSC10, SRM, MTOR, NDE1, EBAG9, FKBP7, PJVK,
PRKRA, RBM45, PDE11A, OSBPL6, CPQ, FBXO44, PKHD1L1, SPATA21, ARHGEF19, CPLANE2, ABCC1, TMEM201, NADK, ACAP3, FNDC10, MIB2, ATAD3A, TMEM240, SSU72, ATAD3B, ATAD3C, VWA1, ANKRD65, TMEM278, INTS11,
MXRA8, AURKAIP1, PUSL1, LOC148413, MRPL20, DVL1, CCNL2, CPTP, TAS1R3, NECAP2, CROCCP3, C1orf159, RNF223, RIPK2, OSGIN2, RNF207, ICMT, GPR153, CHD5, HES3, ACOT7, RPL22, NBN, CALB1, DECR1,
SPRING1, MAP1LC3B2, MIR3659, FHL3, UTP11, POU3F1, KCNAB2, MIR4661, SLC26A7, PID1, DNER, ABCC6, PTDSS1, TRHR, CDA, SLC19A4P, LRRC69, SLC19A3, CCL20, VPS26B, TEX44, FBXO36, MMP23B, SLC35E2B, INTS8,
HCRTR2, HMGCLL1, SPATA19, ESRP1, CLSTN1, SCARNA5, SCARNA6, SAG, ATG16L1, DGKD, UBE4B, RBP7, LINC01342, ECEL1, ALPI, MMP16, NDUFAF6, SPHKAP, TP53INP1, CCNE2, FBXO42, SZRD1, ITGA4, ITPRID2, PPP1R1C,
NEUROD1, SNX11, PDE1A, BAG2, RAB23, BEND6, COL21A1, SCNN1D, KIAA1586, ZNF451, PGD, UGT1A8, UGT1A9, UGT1A4, UGT1A5, UGT1A6, UGT1A7, UGT1A10, EFHD2, CELA2B, CELA2A, DNAJC16, FBLIM1, TMEM82, CASP9,
CTRC, SLC25A34, UQCRHL, AGMAT, SPEN-AS1, EPHA2, TTN, TTN-AS1, CCDC141, PIK3CD, PIK3CD-AS1, KIF1B, SDF4, TNFRSF4, B3GALT6, DST, SMPDL3B, GUSBP4, HIVEP3, EDN2, AGRN, TTLL10, MIR429, TNFRSF18, MIR200A,
MIR200B, OXR1, AKIRIN1, MYCBP, NDUFS5, RRAGC, LINC01343, HPYR1, RERE, MIR548D1, MIR548AA1, NOS1, ABL1, STMN2, BMP5, MIR5001, EIF4E2, TIGD1, CHRNG, CHRND, PRSS56, PTAFR, GFRAL, DUSP19, NUP35,
DIS3L2, RNFT2, HRK, MMP23A, SACK1B, SNORC, PLEKHA3, NEU2, INPP5D, NGEF, GNB1, ALDH18A1, TCTN3, KLHL23, PHOSPHO2-KLHL23, DNAJB4, GIPC2, FRZB, DNAJC10, MPV17L, SORBS1, UBE2J2, C1QTNF12, PRIM2, DDI2,
TMEM51-AS1, SPEN, SRARP, ZBTB17, SKAP1, KIRREL3, GPR139, CAGE1, FAM131C, CLCNKB, HSPB7, CLCNKA, VPS13B, MACF1, GJA9, RHBDL2, GJA9-MYCBP, ASB17, NACA4P, DNAAF11, KCNQ3, CAMTA1, MIR5680, DAW1, ALPG,
CERKL, DNAJC8, DPY19L4, NOL9, PLEKHG5, TAS1R1, TNFRSF25, THAP3, PHF13, ZBTB48, DNAJC11, KLHL21, TCERG1L, ATP5IF1, SESN2, FUBP1, NEXN, MIGA1, RGS12, SSB, METTL5, DCAF17, METTL8, GORASP2, GAD1,
LINC01124, SP5, BMERB1, PIGK, CDC5L, OR51E2, OR51D1, OR51E1, RPS16P5, SNRPC, MYO3B, KLF10, TINAG, IFI44, IFI44L, PKD1P1, HES2, ESPN, MIR4252, TESC, FBXO21, PTGFR, HPCAL4, ZNF706, ADGRL2,
CNGB3, GSTA3, GSTA7P, GSTA1, GSTA5, MSH4, SNORD45A, SNORD45C, RABGGTB, SNORD45B, ACADM, LHX8, RRM2B, TMEM71, TG, SLA, PHF20L1, EFHD1, KCNJ13, ELOVL5, MIR5685, FBXO9, CILK1, GSTA4, USP33,
GCM1, CYBRD1, TLK1, RIT2, UBR3, LRRC1, MLIP-IT1, KLHL31, BLTP3A, RNU5D-1, RNU5E-1, ECEL1P2, KNOP1, CCP110, VPS35L, GPRC5B, ADGRL4, UOX, SAMD13, MIR1275, UBR5, DNASE2B, ST6GALNAC3, ODF1, LOC100131655,
LINC00908, TRAM2, TMEM14A, LOC730101, EFHC1, PAQR8, GIGYF2, ZZZ3, ZNF516, PABPC4, PPIEL, SNORA55, GCLC, OXCT2, BMP8B, PPIE, NOL4, TPGS2, ST6GALNAC5, LOC339298, MYH11, DCAF4L2, SLC25A12, DYNC1I2, SLC25A33,
PRKACB, IQCK, GNG5, RPF1, CTBS, LINC01555, CNBD1, TTLL7, ZNHIT6, CCN1, MCM3, IL17F, IL17A, MIR206, MIR133B, GALR1, ZNF236, SSX2IP, LMO4, LINC01140, HTN1, CSN1S2AP, HTN3, STATH, SULT1E1,
CSN2, CSN1S1, MCOLN2, LPAR3, HS2ST1, MBP, ODF2L, CLCA2, AK5, ZNF397, INO80C, FHAD1, ZSCAN30, ZNF271P, ZNF24, ZNF396, COL24A1, LOC400655, FBXO15, C18orf63, TIMM21, UGT2B4, UGT2A2, UGT2A1, SULT1B1,
MIR3605, GRHL2, NT5C1B, RDH14, NT5C1B-RDH14, CELF4, LOC100505817, TRIT1, TYW3, CLCA4, RUFY3, LOC646626, BCL10, SMR3B, CSN3, FDCSP, ODAM, CSN1S2BP, PRR27, OPRPN, CLCA1, SH3GLB1, NT5C1A, HEYL, CABS1,
MIR30C1, MIR30E, AMTN, MUC7, ITGA6, SELENOF, CXCL2, SMIM21, NCALD, TSHZ1, PTGR3, LINC01364, MTDH, MIR4423, MCOLN3, SYDE2, C1orf52, C18ORF21, DNAI3, N4BP1, UGT2A3, METAP1D, HAT1, GRSF1, DCK,
DLX1, DLX2, TEFM, MIR3975, HPCA, TMEM54, ABRA, DTNA, ASXL3, CXCL3, PPBPP2, CEL, DIPK1C, GBP3, FHOD3, UTP3, JCHAIN, ENAM, SMR3A, CYB5A, AZIN2, AK2, ZNF362, TRIM62, AMBN,
PRDM2, PLEKHM2, ALPP, PHC2, ZSCAN20, ANGPT1, SCMH1, MIR4318, KIAA1328, RNF19B, SLC39A6, ELP2, MAPRE2, DPRXP4, ADAP2, MIR4733, RNF135, CNKSR3, MYCL, CLCA3P, GALNT1, MIR4632, PDK1, RAPGEF4-AS1, ZNF385B,
NFYC-AS1, RPL30, SNORA72, KAZN, RIDA, ERICH5, CENPC, STAP1, TMPRSS11D, GNRHR, UBA6-DT, MGC27382, MIR187, LAPTM4B, CDH2, MOCOS, EPGN, MOB1B, SLFNL1, CTPS1, SLFNL1-AS1, PF4V1, CXCL1, PF4, CXCL5,
PPBP, MIR302F, GAREM1, RAPGEF4, PDPN, MIR1287, CNNM1, UGT2B7, KCNQ4, COX18, NKX2-3, PKHD1, CXCL8, CFAP107, AADACL4, UBA6, LOC728040, AFM, AADACL3, PRAMEF12, DHRS3, NETO1, PLOD1, MIIP, MFN2,
AGTRAP, SLC35E2A, KIAA2013, CDK11A, CDK11B, TNFRSF8, MTHFR, GC, RNU6-48P, TNFRSF1B, CITED4, RIMS3, RCHY1, THAP6, NFYC, POP1, BMP8A, TMPRSS11GP, TMPRSS11A, GBP1, MATN2, GBP7, GBP2, UGT2B11, CXCL6,
LOC400736, GTF2B, RBMXL1, KYAT3, PKN2, LOC441025, WBP11P1, FTLP10, TMPRSS11B, TMPRSS11BNL, MEP1B, LINC00907, CDCA7, AFP, ALB, MAP3K20, MAP3K20-AS1, EREG, GOT1, TMTC2, EPHA5-AS1, MIR4685, HPS1, PYROXD2, NUDT4B,
LOC100131564, DR1, ATAD5, ANKRD17, ENTPD7, CUTC, COX15, SLC25A28, G3BP2, PRAMEF1, CDKL2, EPHA5, ARHGAP29, TMED5, CCDC18, NPPA, NPPA-AS1, NPPB, CLCN6, PARM1, RNF138, RASSF6, MIR760, GCLM, ODAPH,
RNF125, VPS13D, ABCA4, OPCML, LRRC8C-DT, LRRC8C, GEMIN8P4, LRRC8D, PRAMEF16, LRRC38, GBP4, TRIQK, OACYLP, PRAMEF11, MTF2, NPFFR2, CDC37, MIR1181, TTR, TRAPPC8, DSG2, B4GALT6, SLC25A52, LOC100652770, LOC100129046,
FNBP1L, DIPK1A, GBP5, GBP1P1, GBP6, DSG1, LRRC8B, BTC, ZNF684, ZNF326, BCAR3, TYK2, NIPAL2, ICAM3, PRAMEF17, E2F7, SEC11C, GRP, PRAMEF14, FLJ46284, PRAMEF15, PRAMEF9, DSC1, MIR924HG, ADGRL3,
UCK1, RAPGEF1, CCDC59, DSC2, DNTTIP2, HSP90B3P, CDC7, HFM1, MIR548AO, PLPP7, DSG3, BARHL2, ZNF644, NOMO3, KLHL14, HEATR4, SCAF8, KYNU, CSRP2, ZDHHC17, PRAMEF19, LOC391003, DSC3, LOC550113, SYT14P1,
DSG4, CFAP418-AS1, LOC100129534, MTHFD2L, METTL25, TMEM51, PLCH2, HES5, PANK4, PRXL2B, LOC115110, TNFRSF14, MMEL1, FAM78A, POMT1, SNORD62B, SNORD62A, MLIP, PRRC2B, XPNPEP1, ADD3-AS1, EXO5, ADD3, RPRD1A, MORN1,
BBS10, OSBPL8, PDE4A, PTRH2, PIWIL1, CCDC178, MIR4737, RNFT1, TBC1D3P1-DHX40P1, WFDC21P, LOC653653, DHX40, GABRD, MIR3612, ARHGAP24, RER1, PEX10, MIR617, LOC100190940, FZD10, FZD10-AS1, KRTAP9-8, FAAP20, SLC15A4, SKI,
GLT1D1, TTC34, ADAMTS3, ATXN7L3B, ZFP69B, SMAP2, TMEM52, CALML6, ZFP69, ADRA2A, TGFBR3, RPL13AP6, CFAP74, SHOC2, MIR4680, BBIP1, PDCD4-AS1, PDCD4, NF1, SMNDC1, SMC3, CBLN2, RUNX1T1, RBM20, CLTC,
PRAMEF20, MXI1, TM4SF20, GPAM, DUSP5, HEATR6, HPSE2, LIN7A, MIR618, MYF5, MYF6, NAV3, KRTAP9-3, PRKCZ, RSPO2, NUP214, ATRNL1, MIR1252, GLIPR1L1, GLIPR1L2, LINC02393, RAN, LINC01257, TMCO2, ZMPSTE24,
LOC440117, RPS6KB1, FBXW8, RIMBP2, STX2, CROCCP2, PAWR, PTPRQ, PHLDA1, COL9A2, CD226, TMX3, LINC00943, PPT1, CAPS2, RTTN, LINC00944, PPFIA2, LOC100505776, EIF3E, TARP, PIK3C3, MIR4483, PLEKHS1, DCLRE1A,
NHLRC2, TMPRSS11F, DSEL, NAP1L1, SOCS6, MIR4699, CASP7, HABP2, OTOGL, ACSS3, NRAP, CPNE3, PSKH2, ZDHHC6, RLF, SP6, SCRN2, LRRC46, MRPL10, OSBPL7, MIR5011, ADGRD1, KCNC2, LINC00507, PTK2,
PPP1R12A, EMC2, VMP1, DOK6, TRUB1, ADRB1, MIR4295, ARL6IP1, RPS15A, FHIP2A, CALHM2, AFAP1L2, SH3PXD2A-AS1, CALHM3, CDH19, CAP1, MIR1307, ATP5MK, KRR1, GLIPR1, MIR21, WWP1, RMDN1, SMG1, MIR548AV,
MIR2110, TDRD1, SYT1, HNRNPCL2, NBPF1, VWA2, ACSL5, CCDC102B, NEURL1, ATP6V0D2, TCF7L2, MFSD2A, TMEM74, CCDC186, MIR4482, GSTO1, GSTO2, PNPO, PRR15L, CDK5RAP3, SP2, ITPRIP, SLK, MIR152, COPZ2,
ABLIM1, SLC7A13, CALHM1, MIR609, SLC4A4, RBIS, PDCD11, TCF12, SNX16, MIR936, COL17A1, SFR1, E2F5, CHMP4C, SLC10A5, ZFAND1, IMPA1, CBX1, NFE2L1, CA13, CA3, CA2, SORCS3, SH3PXD2A, LINC00926,
CFAP58, STN1, VTI1A, MST1P2, SORCS1, HOXB1, MIR10A, HOXB4, HOXB5, PAK5, LOC400620, PDXDC2P-NPIPB14P, LINC01465, MIRLET7I, MON2, CA1, CFAP43, PMP2, CGNL1, LOC643542, MFF, AVPR1A, RPL6, TUBD1, PPAT,
PAICS, ARL9, SRP72, HOXB-AS3, HOXB6, HOXB7, HOXB8, MIR196A1, HOXB9, KCNJ2-AS1, KCNJ2, LOC100190986, NPIPB3, MIR548Q, FABP12, FABP4, FABP9, SLC7A5P2, PRAMEF10, PRAMEF4, SMG1P3, OAS3, OAS2, ZFR2, APBA3,
MATK, MRPL54, RAX2, HOXB2, HOXB3, AASDH, CHP2, LINC02145, ERN2, PLK1, UBFD1, NDUFAB1, OAS1, DCTN5, RPH3A, PALB2, SPMAP2L, COL4A3, MED10, MORN3, ORAI1, SETD1B, LINC01089, HPD, RHOF,
HOXB13, PRAC2, PRAC1, MIR3185, LINC00305, KCNJ16, SERPINB8, HMSD, SERPINB10, TBX5, TBX5-AS1, TECTB, LINC00469, LOC100507377, TMEM132C, MIR637, DAPK3, SNORD37, EEF2, PLBD2, NMRK2, ATCAY, RXYLT1, ZKSCAN2, KICS2,
LHX5, SDSL, SDS, TINCR, SERPINB2, PPM1H, SP140L, EARS2, GGA2, USP31, HS3ST2, ATP5MC1, TMEM120B, TTLL6, PSMD9, BCL7A, CALCOCO2, CFAP251, SAFB2, REST, LINC00939, TBX3, HECTD4, RBM19

Low copy number (325):
NKPD1, PSMC3, RAPSN, FAM180B, C1QTNF4, SLC39A13, LRP4-AS1, MIR5582, SNORD67, NDUFS3, CSTPP1, ACADSB, PTPMT1, CELF1, SCML4, KBTBD4, QDPR, MYBPC3, MADD, FAM135B, ITGBL1, TRIM49B, TRIM51G, PEX16, LARGE2,
LOC100507384, LINC02716, ZNF408, ARHGAP1, F2, CRY2, MAPK8IP1, FREY1, SLC35C1, MIR3160-1, MIR3160-2, ATG13, HARBI1, MDK, CHRM4, MIR4688, DGKZ, CREB3L1, ARFGAP2, ACP2, PACSIN3, NR1H3, DDB2, LRP4, CKAP5,
COL19A1, PTCHD4, ZFAND2A, MIR339, LOC442497, FOXL3-OT1, CYP2W1, PDGFA, FLJ44511, LINC00423, LINC00486, RPUSD3, PDSS2, OR4C13, OR4C12, FAM229B, CCN6, TUBE1, RFPL4B, FAM20C, COX19, TP53I11, SYT13, AMBRA1, CHST1,
GET4, SUN1, DNAAF5, NCBP3, PRKAR1B, KL, NHLRC3, LINC00366, MIR4305, PROSER1, STOML3, UFM1, TRIM64C, KBTBD7, KBTBD6, MIR320D1, DDO, SLC22A16, GPR6, MIR621, MRPS31, RNU6-76P, AMD1, RPF2, GTF3C6,
SLC60A2, TRAF3IP2-AS1, TRAF3IP2, ARPC4-TTLL3, TTLL3, OR7E37P, LINC00332, LINC00548, SEC63, SNORA31, TPT1, SIAH3, KCTD4, GTF2F2, SLC25A30, COG3, TSC22D1-AS1, LINC00330, NUFIP1, TPT1-AS1, SERP2, TSC22D1, NAA16, VWA8-AS1, FAM216B,
AKAP11, CBY2, DNAJC15, PDS5B, ADAP1, LACC1, MIR5006, WBP4, LAMA4, CDC40, LOC221122, CCDC27, TP73, GPR146, NUDT15, SUCLA2, MED4, MED4-AS1, ITM2B, MTRF1, SUGT1P3, GSTM2P1, CDK19, SLC16A10, REV3L,
MC1R, TUBB3, CENPBD1P, TCF25, DEF8, SESN1, CEP57L1, ZBTB24, SMPD2, PPIL6, CD164, MICAL1, SPIRE2, NR2E1, OSTM1, LINC00222, GPALPP1, LINC00563, RUBCNL, ZC3H13, CPB2-AS1, CPB2, FOLH1, TNFSF11, LOC100130987,
ELF1, GPER1, PRDM7, COG6, CCDC122, LOC646813, STK17A, SLC25A15, FOXO1, AFG3L1P, VWA8, SNX3, ARMC2, MROCKI, MARCKS, CCDC162P, HDAC2, TSPAN18, ERICH6B, URAHP, GAS8-AS1, DRC4, METTL24, LINC00571, PHF21A,
NR1H4, PRDM11, MIR1289-2, RGCC, AK9, FOXO3, LCP1, LRFN5, WASF1, ESD, ACOD1, FBXL3, RNU6-66P, BTF3P11, CLN5, AFG1L, SPI1, FIG4, ITSN1, PHACTR1, CYSLTR2, FYN, KCTD12, DBNDD1, UCHL3,
LMO7DN, TPTE2P5, CREG2, FNDC3A, PSMD13, BET1L, RIC8A, CIMAP1A, SIRT3, PRKCB, LINC00462, COMMD6, RBM26, RBM26-AS1, NDFIP2-AS1, POM121L8P, LINC00347, LINC00381, POU4F1, DIAPH3-AS2, CTAGE11P, DUSP22, KLK15, LHFPL6, RB1-DT,
ITGAE, HTR2A, LRCH1, NDFIP2, PCDH20, MIR3169, LINC00331, OBI1, NPBWR2, OPRL1, LOC728323, TBC1D4, CHLSN, FSTL4, DIAPH3-AS1, LOC441601, OR7E156P, PEMT, LINC02880, LINC00598, ITPR2, SOBP, LNX1, USP18, FREM2,
ENOX1, TDRD3, ANKRD26P3, TTC7B, LINC00607, DGKH, RCBTB2, LMO7, PCMTD2, TUBA3C, TUSC3, LPAR6, XGY2, SRY, TRDN, PLXNA4, DIAPH3, SLC44A5, PCAT1, EPSTI1, OR4S2, OR4C6, OR4P4, GGT3P, RASA2,
RNF7, GRK7, ZNF716, PXYLP1, ATP1B3, PUF60, NRBP2, CCDC166, LINC02878, MIR4664, SACK1H, MAPK15, ZNF707, LOC100128714, GUSBP10, XRN1, ATR, MAF1, SHARPIN, CYC1, WDR97, GPAA1, MYT1, MIR937, SCRIB
